Organism: Mus musculus
Source: Rat Genome Database disease ontology annotations
Evidence codes: IAGP association of genotype and phenotype; IDA direct assay; IEP expression pattern; IMP mutant phenotype; ISO sequence orthology

Genes annotated directly (120):
- Adcy3 (adenylate cyclase 3): ISO from ClinVar PMID:25741868
- Alas2 (aminolevulinic acid synthase 2, erythroid): ISO from ClinVar
- Alb (albumin): ISO from CTD PMID:17169977
- Bdkrb2 (bradykinin receptor, beta 2): ISO PMID:7791078
- Bnip3l (BCL2/adenovirus E1B interacting protein 3-like): ISO PMID:14530762
- Camp (cathelicidin antimicrobial peptide): ISO PMID:26370175
- Casp12 (caspase 12): ISO PMID:16574987
- Casp3 (caspase 3): ISO PMID:16574987
- Cck (cholecystokinin): ISO from CTD PMID:16187300
- Ccl2 (C-C motif chemokine ligand 2): ISO PMID:16284287; ISO PMID:18297440; ISO PMID:19111613
- Ccl5 (C-C motif chemokine ligand 5): ISO PMID:16614115; ISO PMID:16843865
- Cd14 (CD14 antigen): IMP PMID:19201771
- Cel (carboxyl ester lipase): IAGP from MouseDO
- Cftr (CF transmembrane conductance regulator): ISO from ClinVar PMID:12820707; ISO from CTD PMID:18360295
- Cldn2 (claudin 2): ISO from CTD PMID:23143602
- Cnr1 (cannabinoid receptor 1): ISO from CTD PMID:17484889
- Cnr2 (cannabinoid receptor 2): ISO from CTD PMID:17484889; ISO PMID:19070664
- Cpa1 (carboxypeptidase A1, pancreatic): IAGP from MouseDO; ISO from ClinVar PMID:23955596
- Ctrb1 (chymotrypsinogen B1): ISO PMID:1716058
- Ctsl (cathepsin L): ISO PMID:19805911
- Dnm1l (dynamin 1-like): ISO from ClinVar PMID:20696759
- Dusp1 (dual specificity phosphatase 1): ISO PMID:11027531
- Dusp10 (dual specificity phosphatase 10): ISO PMID:11027531
- Dusp6 (dual specificity phosphatase 6): ISO PMID:11027531
- Egf (epidermal growth factor): ISO PMID:20127414
- Egr1 (early growth response 1): ISO PMID:16124058
- Fdx1 (ferredoxin 1): ISO PMID:12709512
- Fga (fibrinogen alpha chain): ISO PMID:19954227
- Fgb (fibrinogen beta chain): ISO PMID:19954227
- Fgg (fibrinogen gamma chain): ISO PMID:19954227
- H2-Aa (histocompatibility 2, class II antigen A, alpha): ISO from CTD PMID:25217962
- H2-Eb1 (histocompatibility 2, class II antigen E beta): ISO from CTD PMID:25217962
- Hgf (hepatocyte growth factor): ISO from CTD PMID:14751415
- Hsp90ab1 (heat shock protein 90 alpha (cytosolic), class B member 1): ISO PMID:19346995
- Htr2a (5-hydroxytryptamine (serotonin) receptor 2A): ISO PMID:16183055
- Icam1 (intercellular adhesion molecule 1): ISO PMID:12923961 | treatment, ISO PMID:23125085
- Ikbkb (inhibitor of kappaB kinase beta): treatment, IMP PMID:17525799
- Il13 (interleukin 13): ISO PMID:20100461
- Il15 (interleukin 15): ISO PMID:20332642
- Il18 (interleukin 18): ISO PMID:19238530 | treatment, ISO PMID:23983797
- Il1b (interleukin 1 beta): ISO PMID:23070084
- Ins2 (insulin II): ISO from CTD PMID:17163263
- Itgb2 (integrin beta 2): IMP PMID:22490516
- Kcnq2 (potassium voltage-gated channel, subfamily Q, member 2): ISO from ClinVar PMID:12742592
- Klk1 (kallikrein 1): ISO PMID:12770935
- Lepr (leptin receptor): ISO PMID:21836382
- Lpl (lipoprotein lipase): ISO from CTD PMID:18936103; ISO from ClinVar PMID:25741868
- Lrba (LPS-responsive beige-like anchor): ISO from ClinVar PMID:25741868
- Map2k1 (mitogen-activated protein kinase kinase 1): severity, IMP PMID:28090569
- Met (met proto-oncogene, receptor tyrosine kinase): ISO PMID:11737224
- Mir100 (microRNA 100): ISO from CTD PMID:27840954
- Mir130a (microRNA 130a): ISO from CTD PMID:27840954
- Mir130b (microRNA 130b): ISO from CTD PMID:27840954
- Mir141 (microRNA 141): ISO from CTD PMID:27840954
- Mir148a (microRNA 148a): ISO from CTD PMID:27840954
- Mir150 (microRNA 150): ISO from CTD PMID:27840954
- Mir155 (microRNA 155): ISO from CTD PMID:27840954
- Mir15a (microRNA 15a): ISO from CTD PMID:27840954
- Mir181c (microRNA 181c): ISO from CTD PMID:27840954
- Mir181d (microRNA 181d): ISO from CTD PMID:27840954
- Mir182 (microRNA 182): ISO from CTD PMID:27840954
- Mir183 (microRNA 183): ISO from CTD PMID:27840954
- Mir192 (microRNA 192): ISO from CTD PMID:27840954
- Mir200a (microRNA 200a): ISO from CTD PMID:27840954
- Mir200b (microRNA 200b): ISO from CTD PMID:27840954
- Mir200c (microRNA 200c): ISO from CTD PMID:27840954
- Mir20b (microRNA 20b): ISO from CTD PMID:27840954
- Mir214 (microRNA 214): ISO from CTD PMID:27840954
- Mir215 (microRNA 215): ISO from CTD PMID:27840954
- Mir216a (microRNA 216a): ISO from CTD PMID:27840954
- Mir216b (microRNA 216b): ISO from CTD PMID:27840954
- Mir217 (microRNA 217): ISO from CTD PMID:27840954
- Mir22 (microRNA 22): ISO from CTD PMID:27840954
- Mir27a (microRNA 27a): ISO from CTD PMID:27840954
- Mir27b (microRNA 27b): ISO from CTD PMID:27840954
- Mir29a (microRNA 29a): ISO from CTD PMID:27840954
- Mir29c (microRNA 29c): ISO from CTD PMID:27840954
- Mir30a (microRNA 30a): ISO from CTD PMID:27840954
- Mir30b (microRNA 30b): ISO from CTD PMID:27840954
- Mir31 (microRNA 31): ISO from CTD PMID:27840954
- Mir335 (microRNA 335): ISO from CTD PMID:27840954
- Mir361 (microRNA 361): ISO from CTD PMID:27840954
- Mir375 (microRNA 375): ISO from CTD PMID:27840954
- Mir376c (microRNA 376c): ISO from CTD PMID:27840954
- Mir379 (microRNA 379): ISO from CTD PMID:27840954
- Mir429 (microRNA 429): ISO from CTD PMID:27840954
- Mir532 (microRNA 532): ISO from CTD PMID:27840954
- Mpo (myeloperoxidase): ISO from CTD PMID:16440434
- mt-Atp8 (ATP synthase 8, mitochondrial): susceptibility, IAGP PMID:19759059
- Nbas (neuroblastoma amplified sequence): ISO from ClinVar PMID:25741868
- Nod2 (nucleotide-binding oligomerization domain containing 2): ISO PMID:20442679
- Nupr1 (nuclear protein transcription regulator 1): ISO from CTD PMID:16822955
- Parp1 (poly (ADP-ribose) polymerase family, member 1): ISO from CTD PMID:16127429
- Pdgfa (platelet derived growth factor, alpha): ISO PMID:16601314
- Pdgfb (platelet derived growth factor subunit B): ISO PMID:21750433
- Polr3a (polymerase (RNA) III (DNA directed) polypeptide A): ISO from ClinVar PMID:25741868
- Pparg (peroxisome proliferator activated receptor gamma): ISO PMID:18583255
- Ppp3ca (protein phosphatase 3, catalytic subunit, alpha isoform): ISO from CTD PMID:22952646
- Prss1 (serine protease 1 (trypsin 1)): ISO from CTD PMID:23143602; ISO PMID:9688663 | susceptibility, ISO PMID:8841182
- Prss2 (serine protease 2): ISO PMID:9688663
- Ptgs2 (prostaglandin-endoperoxide synthase 2): ISO from CTD PMID:19820421 | onset, IMP PMID:21372163
- Rhob (ras homolog family member B): ISO from ClinVar PMID:25741868
- Sbds (SBDS ribosome maturation factor): ISO from ClinVar PMID:12496757
- Sell (selectin, lymphocyte): ISO PMID:16214426
- Serpina1d (serine (or cysteine) peptidase inhibitor, clade A, member 1D): ISO PMID:12770935
- Serping1 (serine (or cysteine) peptidase inhibitor, clade G, member 1): treatment, ISO PMID:9176084
- Slc9a1 (solute carrier family 9 (sodium/hydrogen exchanger), member 1): ISO from ClinVar
- Smo (smoothened, frizzled class receptor): ISO PMID:20062892
- Spink1 (serine peptidase inhibitor, Kazal type 1): ISO from ClinVar PMID:10691414; ISO from CTD PMID:23143602; ISO PMID:8674801
- Srf (serum response factor): IDA PMID:16894357
- Sst (somatostatin): ISO from CTD PMID:7911442
- Tac1 (tachykinin 1): IEP PMID:16369913
- Tacr1 (tachykinin receptor 1): IEP PMID:16369913; ISO PMID:18580444
- Tlr2 (toll-like receptor 2): ISO PMID:19260515
- Tlr3 (toll-like receptor 3): ISO PMID:21342497
- Tlr4 (toll-like receptor 4): IMP PMID:19201771; ISO PMID:19260515
- Tmem67 (transmembrane protein 67): ISO from ClinVar PMID:19466712
- Trpv1 (transient receptor potential cation channel, subfamily V, member 1): ISO from CTD PMID:17698068
- Vcam1 (vascular cell adhesion molecule 1): ISO PMID:12923961
- Xdh (xanthine dehydrogenase): ISO PMID:14728722

Further genes annotated to more specific terms (102):
- Adcyap1 (adenylate cyclase activating polypeptide 1)
- Ager (advanced glycosylation end product-specific receptor)
- Apoa4 (apolipoprotein A-IV)
- Arf1 (ARF GTPase 1)
- Arg1 (arginase, liver)
- Atp2a2 (ATPase, Ca++ transporting, cardiac muscle, slow twitch 2)
- Bad (BCL2-associated agonist of cell death)
- Bcl2l1 (BCL2-like 1)
- Becn1 (beclin 1, autophagy related)
- Birc5 (baculoviral IAP repeat-containing 5)
- Bmi1 (Bmi1 proto-oncogene, polycomb ring finger)
- Bmp15 (bone morphogenetic protein 15)
- Btg2 (BTG anti-proliferation factor 2)
- C5ar1 (complement component 5a receptor 1)
- Ca1 (carbonic anhydrase 1)
- Ca2 (carbonic anhydrase 2)
- Calca (calcitonin/calcitonin-related polypeptide, alpha)
- Cbs (cystathionine beta-synthase)
- Cd163 (CD163 antigen)
- Cd46 (CD46 antigen, complement regulatory protein)
- Cd59a (CD59a antigen)
- Cd59b (CD59b antigen)
- Cdkn1a (cyclin dependent kinase inhibitor 1A)
- Col1a1 (collagen, type I, alpha 1)
- Ctrc (chymotrypsin C)
- Ctsb (cathepsin B)
- Cx3cl1 (C-X3-C motif chemokine ligand 1)
- Cxcl1 (C-X-C motif chemokine ligand 1)
- Cxcl2 (C-X-C motif chemokine ligand 2)
- Cygb (cytoglobin)
- Dll1 (delta like canonical Notch ligand 1)
- Dmd (dystrophin, muscular dystrophy)
- Dnase1l3 (deoxyribonuclease 1-like 3)
- Ednra (endothelin receptor type A)
- Elane (elastase, neutrophil expressed)
- Extl3 (exostosin-like glycosyltransferase 3)
- F3 (coagulation factor III, tissue factor)
- F7 (coagulation factor VII)
- Fas (Fas cell surface death receptor)
- Fasl (Fas ligand)
- Fgf21 (fibroblast growth factor 21)
- Gli1 (GLI-Kruppel family member GLI1)
- Gss (glutathione synthetase)
- H2-Ab1 (histocompatibility 2, class II antigen A, beta 1)
- Hc (hemolytic complement)
- Hmgb1 (high mobility group box 1)
- Hspa5 (heat shock protein family A (Hsp70) member 5)
- Ifng (interferon gamma)
- Ikbkg (inhibitor of kappaB kinase gamma)
- Il10 (interleukin 10)
- Il17a (interleukin 17A)
- Il1rn (interleukin 1 receptor antagonist)
- Il4 (interleukin 4)
- Il6 (interleukin 6)
- Irf9 (interferon regulatory factor 9)
- Jag1 (jagged 1)
- Jak1 (Janus kinase 1)
- Kit (Kit proto-oncogene receptor tyrosine kinase)
- Kmo (kynurenine 3-monooxygenase)
- Kras (Kras proto-oncogene, GTPase)
- Lamp2 (lysosomal-associated membrane protein 2)
- Lep (leptin)
- Map1lc3a (microtubule-associated protein 1 light chain 3 alpha)
- Mdm2 (MDM2 proto-oncogene)
- Mif (macrophage migration inhibitory factor (glycosylation-inhibiting factor))
- Mmp2 (matrix metallopeptidase 2)
- Mtnr1b (melatonin receptor 1B)
- Nfkbia (nuclear factor of kappa light polypeptide gene enhancer in B cells inhibitor, alpha)
- Ngf (nerve growth factor)
- Ngfr (nerve growth factor receptor (TNFR superfamily, member 16))
- Nos1 (nitric oxide synthase 1, neuronal)
- Nos2 (nitric oxide synthase 2, inducible)
- Nqo1 (NAD(P)H dehydrogenase, quinone 1)
- Pdx1 (pancreatic and duodenal homeobox 1)
- Proc (protein C)
- Procr (protein C receptor, endothelial)
- Prss3b (serine protease 3B)
- Ptafr (platelet-activating factor receptor)
- Ptch1 (patched 1)
- Pthlh (parathyroid hormone-like peptide)
- Reg1 (regenerating islet-derived 1)
- Reg3a (regenerating islet-derived 3 alpha)
- Reg3b (regenerating islet-derived 3 beta)
- Rela (Rela proto-oncogene, NFKB subunit)
- Rnf2 (ring finger protein 2)
- Sar1b (secretion associated Ras related GTPase 1B)
- Selp (selectin, platelet)
- Serpinc1 (serine (or cysteine) peptidase inhibitor, clade C (antithrombin), member 1)
- Serpine1 (serine (or cysteine) peptidase inhibitor, clade E, member 1)
- Serpinf1 (serine (or cysteine) peptidase inhibitor, clade F, member 1)
- Serpinf2 (serine (or cysteine) peptidase inhibitor, clade F, member 2)
- Tbxa2r (thromboxane A2 receptor)
- Tbxas1 (thromboxane A synthase 1, platelet)
- Tgfb1 (transforming growth factor, beta 1)
- Tlr9 (toll-like receptor 9)
- Tnf (tumor necrosis factor)
- Tnfrsf1a (tumor necrosis factor receptor superfamily, member 1a)
- Tnfrsf1b (tumor necrosis factor receptor superfamily, member 1b)
- Trem1 (triggering receptor expressed on myeloid cells 1)
- Try10 (trypsin 10)
- Ugt1a7c (UDP glucuronosyltransferase 1 family, polypeptide A7C)
- Vwf (Von Willebrand factor)

Disease: pancreatitis
A pancreas disease that is characterized by inflammation of the pancreas.
Identifier: DOID:4989
Synonyms: pancreatitides
Parent terms: is a pancreas disease; is a Inflammation
Child terms with annotated genes: chronic pancreatitis (38); acute pancreatitis (85); alcoholic pancreatitis (6); Experimental Pancreatitis (45)
